positive regulation of RNA metabolic process
Sus scrofa, Gene Ontology annotations

Any process that activates or increases the frequency, rate or extent of the chemical reactions and pathways involving RNA.

Identifier: GO:0051254
Synonyms: positive regulation of RNA metabolism; up regulation of RNA metabolic process; up-regulation of RNA metabolic process; upregulation of RNA metabolic process
Parent terms: is a positive regulation of macromolecule metabolic process; is a regulation of RNA metabolic process
Regulates: positively regulates RNA metabolic process
Child terms with annotated genes: positive regulation of mitochondrial RNA catabolic process (3); RNA destabilization (57); positive regulation of RNA biosynthetic process (1161); positive regulation of mRNA metabolic process (72); positive regulation of rRNA processing (7); positive regulation of miRNA metabolic process (35)
Aspect: biological process
Further genes annotated only to more specific terms: 1233
Evidence codes: IEA electronic annotation

Genes annotated directly (1):
- TTC5 (tetratricopeptide repeat domain 5): involved in, IEA
